# Werdnig-Hoffmann disease

Organism: Rattus norvegicus
Source: Rat Genome Database disease ontology annotations
Evidence codes: ISO sequence orthology; ISS sequence or structural similarity

A childhood spinal muscular atrophy that is a severe form and is characterized by muscle weakness onset from birth to six months of age, the inability to sit unassisted and that has material basis in a mutation or deletion in the telomeric copy of the SMN gene, known as SMN1, on chromosome 5q13.

Genes annotated directly (3):
- Sptan1 (spectrin, alpha, non-erythrocytic 1): ISO from ClinVar PMID:25741868
- Vps54 (VPS54 subunit of GARP complex): ISS from MouseDO
- Smn1 (survival of motor neuron 1, telomeric): ISO from OMIM; ISO from ClinVar PMID:10205265; ISS from MouseDO

Identifier: DOID:13137
Synonyms: acute spinal muscular atrophy; hereditary motor neuropathy proximal type I; HMN (hereditary motor neuropathy) proximal type I; infantile muscular atrophy; infantile spinal muscular atrophy; progressive muscular atrophy of infancy
Parent terms: is a childhood spinal muscular atrophy
